Organism: Homo sapiens
Source: GeneSigDB
Tissue: Sarcoma
Study organism: Human
Platform: affy_U133A
Source paper: PMID 18855877, Table11

Genes (21):
HAPLN1, KCNJ16, LCN1, EDIL3, P2RY14, NMB, CHAD, BCAT1, MAN1A1, TYRP1, GULP1, ACKR4, GRIA3, HTR4, CDH10, DKK1, MMP16, OXR1, CORIN, PDE3B, PDZRN4

Signature: Sarcoma_Filion09_25genes
Table 1. Top 25 probe sets differentially expressed in EMC. All probe sets were more highly expressed in EMC than in the five other sarcomas. p values reflect Bonferonni correction for 22 215 comparisons
